# cell fate commitment involved in pattern specification

Organism: Homo sapiens
Source: Harmonizome dataset GO Biological Process Annotations
Set type: biological process
Association: gene-biological process associations from curated gene annotations
Measurement: association by literature curation

The commitment of cells to specific cell fates and their capacity to differentiate into particular kinds of cells within a field of cells that will exhibit a certain pattern of differentiation. Positional information is established through protein signals that emanate from a localized source within a developmental field resulting in specification of a cell type. Those signals are then interpreted in a cell-autonomous manner resulting in the determination of the cell type. (Gene Ontology, GO_0060581)

Genes (3):
ASCL1, DLL4, FOXN4

Link: http://amigo.geneontology.org/amigo/term/GO:0060581
